Transcription factor: ZNF101 (zinc finger protein 101)
Species: Homo sapiens
Database: ChEA3 tissue library, lymphatic
Content: genes co-expressed with the factor in samples of this tissue

Co-expressed genes (300):
SP140, BNIP3P9, RILPL2, STK17A, VAV1, DAP3P2, CHMP7, PRKCB, ZSCAN29, FCMR, ARHGAP25, ZBTB1, BCL2, CHI3L2, PDCD7, DHFR2, CNTRL, CD79B, PDCD4, CARD11, CTCF, CDCA7L, NGLY1, EPB41, OSBPL11,
ETS1, BTK, IKZF3, LBH, ZNF804A, ABCD1P4, ZNF397, NPM1P27, PDE7A, RBM8B, VHL, LAX1, ZNF439, ZNF253, RPL18AP3, WIPF1, AC009963.5, PHEX, RHBDD1, RP4-613B23.5, ZNF107, ZNF589, ZFP62, EIF1P3, ANP32A,
RPL14P1, RUFY1, PHF14, AC079776.4, RPL7P9, SUMO2P7, MTERF4, CEP250, RNGTT, ZNF737, YTHDC1, RP11-305B6.1, RP1-241P17.4, SIDT1, BOD1L1, AC092106.2, RINL, AIM2, SAFB2, NCKAP1L, MEX3C, CTD-2298J14.1, SMC6, GOLGA2P5, RPL7P23,
UPF2, PTPRJ, TCEANC2, CLECL1, RPL22, DDX46, DDX27, ALDH5A1, RAB11FIP4, RP11-181C21.4, ZNF184, UIMC1, MIOS, RHOH, UBXN7, RPL7P1, CYFIP2, TAF8, TLR10, FUNDC2P2, HNRNPA1P13, ZBTB14, RPS11, ANKRD13A, QRSL1,
GAPT, RP11-356M20.2, IKZF1, SUDS3, SEPTIN6, SUMO2P4, POU2F2, HNRNPA1L3, PLEKHA2, ANKHD1, HNRNPA1P28, APBB1IP, HMGN1P37, BANK1, TRBV29-1, FAM78A, IPO7P2, ELL2P1, IKBKGP1, CXCR5, WDR33, ERP29, BTN1A1, RPS3AP4, IL24,
HNRNPH1, DNAJC14, RP3-477M7.5, RPL21P129, MPHOSPH8, MSL2, STRBP, JADE2, ZNF594, PRPF3, RP3-403A15.1, MSL3, BNIP3P41, ZC3H12D, RP11-609L23.2, CTD-2245F17.3, FAM177B, RALGPS2, SEPTIN9, ZNF852, FCRL4, TOP2B, NCF1B, RPS10-NUDT3, PPIAP22,
RP11-797H7.1, TASL, EIF4A1P13, SART3, RPL39P5, CLLU1-AS1, CD180, TARS3, KDM2B, HNRNPA1, NIPA1, ZNF714, C22orf46P, EIF4HP1, MTMR1, GALNT8, SNX29P1, TFCP2, RUNDC1, SUMO2P3, WDR82, RP11-318A15.7, NPM1P34, TPT1P12, GLRA3,
ZNF740, CCDC191, RNF145, RP11-876N24.1, PLCL2, CCDC42, GM2A, USP7, EIF4BP4, SIT1, EFCAB14P1, HNRNPUL2, HNRNPA1P20, LTO1, ZFP14, DOCK11, RP11-710M11.1, ACIN1, RP11-270C12.3, PPP4R3A, RPL7P43, AC092578.1, CARMIL2, CHD7, SNRPEP6,
SP140L, TRIM60P18, SOX11, ARID4A, CLEC2D, AATF, GDF11, RP11-287F9.1, MSI2, CCDC69, CDK13, TERF2, RP11-570P14.1, NEFLP1, PDE6B, RP11-756G12.1, TLR6, TNFAIP8, PTPRC, FABP5P1, NSG1, RP11-536C10.1, ARHGAP30, PNRC2, ARHGAP24,
PPM1K, ZNF708, RP11-471L13.3, ZBTB18, FNBP4, EMB, SAFB, ALOX15P2, GPATCH11, XXBAC-BPG181M17.5, RP11-134F2.7, HNRNPDL, DCAF16, PCMTD1P7, KRT8P27, ZNF836, MED28, ZNF860, HNRNPA1P43, MBP, RP3-347M6.1, ADTRP, SYK, TUT4, SF3B1,
HNRNPA1P9, ABI1, MAPKAPK5, SART1, CELF1, CYBB, TLR7, TGIF2, PTMA, PCF11, HPS4, HDAC1, RP11-330H6.5, ZNF418, ZBTB24, DTX1, MBTD1, RP11-673E1.3, SPRING1, MFHAS1, UTP6, TACC3, HNRNPA3, DAPP1, SECISBP2,
MS4A1, RCSD1, LEMD3, GRK3, KLHL14, KBTBD8, RPL23AP52, UBTF, ERCC5, DCAF17, RP11-111F16.2, DDX6, TAF15, NPM1P10, RBM17, ZC3H18, CYTH1, SMC1B, CEPT1, RESF1, TRAPPC10, PTCD3, EEF1GP1, BOLA3P3, MYBL2
